Regulation of Proteolysis (GO:0030162)
Homo sapiens, Enrichr library GO Biological Process 2026

Set type: genes annotated to a Gene Ontology biological process
Resource: http://www.geneontology.org/

Genes (56):
AURKAIP1, SERPINB13, NEDD8, TSPAN15, UBXN2A, SPINK9, TSPAN17, SPOP, FADD, BAG6, TBC1D10A, TRAF3, CST4, VTN, IST1, CSTB, ASPH, AKT1, CST3, SERPINE2, TM4SF20, SERPINB4, PLAT, TSPAN5, DNAJC1,
GSAP, SPINK7, FGFR4, RHOBTB3, CLN3, CAPN3, CSTA, SPINK14, CASP8, SERPINE1, HDAC2, PARL, CLN8, CLN6, F2, PLAUR, BAD, CDK5, OGT, RNF139, HDAC6, CYFIP2, SPINK6, PERP, TRIM32,
STUB1, SPOPL, SHH, PRSS37, BAK1, KNG1
